# Klrg1 (killer cell lectin-like receptor subfamily G, member 1)

Organism: Mus musculus
Source: TFLink, small- and large-scale evidence

Targets (10):
Glp1r, Ins2, Nkx6-1, Slc2a2, Pcsk1, Nrf1, G6pc2, Pcx, Pdx1, Nfe2l1
